microRNA set: AP002387.1
Species: Homo sapiens
Database: miEAA, NPInter mature

microRNAs (19):
- hsa-miR-520f-3p
- hsa-miR-520c-3p
- hsa-miR-520e-3p
- hsa-miR-372-3p
- hsa-miR-520a-5p
- hsa-miR-302d-3p
- hsa-miR-302e
- hsa-miR-302b-3p
- hsa-miR-200a-5p
- hsa-miR-141-3p
- hsa-miR-520b-3p
- hsa-miR-520d-5p
- hsa-miR-200c-3p
- hsa-miR-373-3p
- hsa-miR-106a-3p
- hsa-miR-302a-3p
- hsa-miR-20b-3p
- hsa-miR-106b-3p
- hsa-miR-200b-5p
